Organism: Xenopus laevis
Source: Alliance of Genome Resources disease annotations
Evidence codes: IEA electronic annotation

Associated genes (2):
- gata1.L (GATA binding protein 1 L homeolog): implicated via orthology, IEA based on GATA1 (Hsa)
- gata1.S (GATA binding protein 1 S homeolog): implicated via orthology, IEA based on GATA1 (Hsa)

Disease: myeloid leukemia associated with Down Syndrome
An acute megakaryocytic leukemia occurring in children with Down syndrome and that has material basis in mutation in the GATA1 gene.
Identifier: DOID:0080798
Synonyms: ACUTE MEGAKARYOBLASTIC LEUKEMIA IN DOWN SYNDROME; megakaryoblastic leukemia of Down syndrome
Parent terms: is a Down syndrome; is a syndrome; is a acute megakaryocytic leukemia
